Disease: testicular disease
Species: Danio rerio
Database: Alliance of Genome Resources disease annotations
Description: Pathological processes of the TESTIS.
Identifier: DOID:2519
Synonyms: disorder of testis; testicular diseases; testicular disorder; testis disorder
Parent terms: is a gonadal disease; is a male reproductive system disease
Child terms with annotated genes: leprosy (48); cryptorchidism (33); atrophy of testis (1); spermatic cord torsion (3); orchitis (13); Testicular Neoplasms (15)
Evidence codes: IEA electronic annotation

Associated genes (32):
- gstm.1 (glutathione S-transferase mu, tandem duplicate 1): implicated via orthology, IEA based on GSTM1 (Hsa)
- mapk1 (mitogen-activated protein kinase 1): implicated via orthology, IEA based on Mapk1 (Rno)
- ccnd2b (cyclin D2, b): marker via orthology, IEA based on CCND2 (Hsa)
- pcna (proliferating cell nuclear antigen): marker via orthology, IEA based on PCNA (Hsa)
- casp3b (caspase 3, apoptosis-related cysteine peptidase b): marker via orthology, IEA based on Casp3 (Rno)
- stk11 (serine/threonine kinase 11): implicated via orthology, IEA based on STK11 (Hsa)
- fto (FTO alpha-ketoglutarate dependent dioxygenase): marker via orthology, IEA based on Fto (Rno)
- ccnd2a (cyclin D2, a): marker via orthology, IEA based on CCND2 (Hsa)
- casp3a (caspase 3, apoptosis-related cysteine peptidase a): marker via orthology, IEA based on Casp3 (Rno)
- rarres3l (retinoic acid receptor responder 3-like): marker via orthology, IEA based on PLAAT3 (Hsa)
- rnf4 (ring finger protein 4): marker via orthology, IEA based on RNF4 (Hsa)
- bcl2a (BCL2 apoptosis regulator a): marker via orthology, IEA based on Bcl2 (Rno)
- apaf1 (apoptotic peptidase activating factor 1): marker via orthology, IEA based on Apaf1 (Rno)
- baxa (BCL2 associated X, apoptosis regulator a): marker via orthology, IEA based on Bax (Rno)
- zgc:153993 (zgc:153993): marker via orthology, IEA based on Bax (Rno)
- bcl10 (BCL10 immune signaling adaptor): implicated via orthology, IEA based on BCL10 (Hsa)
- kitb (KIT proto-oncogene, receptor tyrosine kinase b): implicated via orthology, IEA based on KIT (Hsa)
- sall4 (spalt-like transcription factor 4): marker via orthology, IEA based on SALL4 (Hsa)
- mapk3 (mitogen-activated protein kinase 3): implicated via orthology, IEA based on Mapk3 (Rno)
- fgfr3 (fibroblast growth factor receptor 3): implicated via orthology, IEA based on FGFR3 (Hsa)
- gstm.2 (glutathione S-transferase mu tandem duplicate 2): implicated via orthology, IEA based on GSTM1 (Hsa)
- hif1aa (hypoxia inducible factor 1 subunit alpha a): marker via orthology, IEA based on Hif1a (Rno)
- fas (Fas cell surface death receptor): marker via orthology, IEA based on FAS (Hsa)
- alox12 (arachidonate 12-lipoxygenase): marker via orthology, IEA based on ALOX12 (Hsa)
- ccna1 (cyclin A1): marker via orthology, IEA based on CCNA1 (Hsa)
- hmox1a (heme oxygenase 1a): implicated via orthology, IEA based on Hmox1 (Rno)
- mgmt (O-6-methylguanine-DNA methyltransferase): implicated via orthology, IEA based on MGMT (Hsa)
- hif1ab (hypoxia inducible factor 1 subunit alpha b): marker via orthology, IEA based on Hif1a (Rno)
- kita (KIT proto-oncogene, receptor tyrosine kinase a): implicated via orthology, IEA based on KIT (Hsa)
- uchl5 (ubiquitin carboxyl-terminal hydrolase L5): marker via orthology, IEA based on Uchl5 (Rno)
- gsr (glutathione-disulfide reductase): marker via orthology, IEA based on Gsr (Rno)
- g6pd (glucose-6-phosphate dehydrogenase): marker via orthology, IEA based on G6pd (Rno)

Further genes annotated to more specific terms (108):
alp3, alpi.1, alpi.2, alx4a, alx4b, anxa5a, anxa5b, ar, bfb, boka, bokb, brca2, c3a.1, c3a.2, c3a.3, c3a.4, c3a.6, c3b.1, c3b.2, casp2, ccl35.1, ccl35.2, ccl38.1, ccl38.6, ccr11.1,
cfb, cfbl, chia.1, chia.2, chia.3, chia.4, chia.5, colec11, cxcl8a, cxcl8b.1, cxcl8b.3, dnaaf1, esr1, gata4, gfer, ggt1a, ggt1b, gpx3, gstp1.1, gstp1.2, hbl1, hbl2, hbl4, hnrnph1, hnrnph1l,
hoxd13a, hspd1, htra2-10, htra2-14, htra2-3, htra2-4, htra2-6, htra2-7, igf1ra, igf1rb, il17a/f1, il17a/f3, il6r, insl3, kdm5a, lta, mbl2, mhc2d8.45b1, mhc2daa, mhc2dab, mhc2dbb, mhc2dcb, mhc2dga, mhc2dgb, myd88,
ngfa, ngfb, nod2, pecam1b, pink1, rxfp2a, rxfp2b, serpina1, serpina1l, si:busm1-194e12.8, si:busm1-sl7.7, si:ch73-236c18.3, si:ch73-59p9.2, si:dkey-10b15.8, si:dkey-222h21.12, slc11a2, slco1d1, slco1e1, slco1f1, slco1f2, syne2b, tap2a, tap2c, tap2t, tbx21,
tlr1, tlr2, tnfa, tnfb, tp53, tp63, tp73, zgc:123107
